Golgi to plasma membrane transport (GO:0006893)
Mus musculus, miEAA, GO Annotations indirect mature

microRNAs (59):
mmu-miR-145a-5p mmu-miR-344f-5p mmu-miR-380-3p mmu-miR-466e-5p mmu-miR-466q mmu-miR-511-5p mmu-miR-1187 mmu-miR-324-3p mmu-miR-532-5p mmu-miR-1198-5p mmu-miR-5113 mmu-miR-24-3p mmu-miR-301b-3p mmu-miR-3087-3p mmu-miR-207 mmu-miR-466i-5p mmu-miR-466a-5p mmu-miR-546 mmu-miR-290a-5p mmu-miR-876-5p mmu-miR-3473c mmu-miR-362-5p mmu-miR-330-5p mmu-miR-3110-5p mmu-miR-129-2-3p
mmu-miR-5125 mmu-miR-3064-5p mmu-miR-297a-5p mmu-miR-3079-5p mmu-miR-194-5p mmu-miR-298-5p mmu-miR-1199-5p mmu-miR-489-3p mmu-miR-326-3p mmu-miR-3108-5p mmu-miR-709 mmu-miR-425-5p mmu-miR-129-1-3p mmu-miR-759 mmu-miR-329-3p mmu-miR-3470b mmu-miR-1971 mmu-miR-466l-5p mmu-miR-466d-5p mmu-miR-292a-5p mmu-miR-34b-5p mmu-let-7b-5p mmu-miR-1896 mmu-miR-9-5p mmu-miR-124-3p
mmu-miR-1927 mmu-miR-466p-5p mmu-miR-466k mmu-miR-3094-5p mmu-miR-1981-5p mmu-miR-692 mmu-miR-3085-3p mmu-miR-362-3p mmu-miR-511-3p
